positive regulation of glucose transmembrane transport (GO:0010828)
Homo sapiens, miEAA, GO Annotations indirect mature

microRNAs (155):
hsa-miR-6849-3p, hsa-miR-520a-5p, hsa-miR-143-3p, hsa-miR-3135b, hsa-miR-4649-3p, hsa-miR-7515, hsa-miR-6799-5p, hsa-miR-7703, hsa-miR-6787-3p, hsa-miR-4793-3p, hsa-miR-3689c, hsa-miR-550b-2-5p, hsa-miR-4728-5p, hsa-miR-6889-3p, hsa-miR-7847-3p, hsa-miR-1827, hsa-miR-658, hsa-miR-31-5p, hsa-miR-590-3p, hsa-miR-552-3p, hsa-miR-25-3p, hsa-miR-5690, hsa-miR-6516-5p, hsa-miR-1273h-5p, hsa-miR-4465,
hsa-miR-661, hsa-miR-335-5p, hsa-miR-4722-5p, hsa-miR-2052, hsa-miR-6134, hsa-miR-4635, hsa-miR-20a-3p, hsa-miR-562, hsa-miR-30c-1-3p, hsa-miR-3154, hsa-miR-4438, hsa-miR-19a-5p, hsa-miR-5683, hsa-miR-6884-5p, hsa-miR-186-5p, hsa-miR-369-5p, hsa-miR-6828-5p, hsa-miR-6780a-5p, hsa-miR-6785-5p, hsa-miR-1227-3p, hsa-miR-3689d, hsa-miR-4772-3p, hsa-miR-887-5p, hsa-miR-6079, hsa-miR-890,
hsa-miR-6728-3p, hsa-miR-654-3p, hsa-miR-219b-3p, hsa-miR-98-5p, hsa-miR-455-3p, hsa-miR-6890-3p, hsa-miR-26a-5p, hsa-miR-377-5p, hsa-miR-589-3p, hsa-miR-5698, hsa-miR-1306-5p, hsa-miR-7151-3p, hsa-miR-30b-3p, hsa-miR-124-3p, hsa-miR-3929, hsa-miR-7843-3p, hsa-miR-3199, hsa-miR-5196-5p, hsa-miR-939-3p, hsa-miR-6882-5p, hsa-miR-4284, hsa-miR-4486, hsa-miR-6779-5p, hsa-miR-513c-5p, hsa-miR-300,
hsa-miR-4768-3p, hsa-miR-6504-3p, hsa-miR-6086, hsa-miR-4638-5p, hsa-miR-6512-3p, hsa-miR-6851-5p, hsa-miR-579-3p, hsa-miR-940, hsa-miR-216a-5p, hsa-miR-8052, hsa-miR-25-5p, hsa-miR-4432, hsa-miR-6893-5p, hsa-miR-6806-3p, hsa-miR-365a-5p, hsa-miR-485-5p, hsa-miR-638, hsa-miR-4659a-5p, hsa-miR-4777-3p, hsa-miR-525-5p, hsa-miR-3689b-3p, hsa-miR-6880-5p, hsa-miR-6808-5p, hsa-miR-9500, hsa-miR-196b-3p,
hsa-miR-149-3p, hsa-miR-665, hsa-miR-1307-3p, hsa-miR-4478, hsa-miR-4537, hsa-miR-1247-3p, hsa-miR-744-5p, hsa-miR-1297, hsa-miR-1304-3p, hsa-miR-302f, hsa-miR-671-5p, hsa-miR-6741-3p, hsa-miR-320e, hsa-miR-378a-5p, hsa-miR-19b-2-5p, hsa-miR-26b-5p, hsa-miR-3928-5p, hsa-miR-3689a-3p, hsa-miR-191-5p, hsa-miR-552-5p, hsa-miR-5590-5p, hsa-miR-7106-5p, hsa-miR-381-3p, hsa-miR-365b-5p, hsa-miR-514b-5p,
hsa-miR-6788-5p, hsa-miR-6877-3p, hsa-miR-6720-5p, hsa-miR-122-5p, hsa-miR-7160-5p, hsa-miR-10b-5p, hsa-miR-127-5p, hsa-miR-4649-5p, hsa-miR-5697, hsa-miR-4776-3p, hsa-miR-19b-1-5p, hsa-miR-4252, hsa-miR-5186, hsa-miR-30c-2-3p, hsa-miR-504-3p, hsa-miR-766-3p, hsa-miR-6722-5p, hsa-miR-6883-5p, hsa-miR-3180-5p, hsa-miR-5701, hsa-miR-4522, hsa-miR-4659b-5p, hsa-miR-6729-5p, hsa-miR-216b-5p, hsa-miR-145-5p,
hsa-miR-3192-5p, hsa-miR-6499-3p, hsa-miR-4747-5p, hsa-miR-5001-3p, hsa-miR-6819-3p
